Kinase: STK24 (serine/threonine kinase 24)
Species: Homo sapiens
Database: KEA3, BioGRID 2021 library
Content: binding partners from BioGRID

Interacting proteins (83):
ALDH7A1, TLK2, PPP2R1B, PPP1CA, DSP, STRN3, TUBB, CTTNBP2NL, PPP2R1A, PPP2CB, CDC5L, LRPPRC, ASNS, STRIP1, STRN, CEP19, PDCD10, DDX5, PPP2CA, RPL12, STRIP2, VAV2, STK26, TRIM25, APOD,
STK25, PDIA4, VCL, SIKE1, CCT7, CCT3, PDCD6IP, MAD1L1, NEDD4, HNRNPA3, HNRNPH3, CTTNBP2, PROSER2, CCT5, MAGIX, CCT4, FABP5, TRMT6, CAB39, EIF5, FGFR1OP2, STRN4, STK24, CEP135, SLMAP,
WRAP53, PGCKA1, CCT6A, TCP1, SYNCRIP, TNFAIP3, MAT2B, ZBTB24, TBCB, PRCP, PLEKHA4, ERBB2, MCC, NEK4, MSN, CCT2, ISOC1, COG5, CCT8, SCPEP1, ATP6V1C2, CDH1, STK11, ELAVL1, KIF23,
MOB4, TRAF3IP3, HSCB, G3BP2, JPH3, LRRK2, XPO1, DYNLL1
